# antigen receptor-mediated signaling pathway

Organism: Homo sapiens
Source: miEAA, miRPathDB GO Biological process mature

microRNAs (11):
hsa-miR-199a-5p hsa-miR-155-5p hsa-miR-451a hsa-miR-184 hsa-miR-126-3p hsa-miR-139-5p hsa-miR-200c-3p hsa-miR-200b-3p hsa-miR-331-3p hsa-miR-429 hsa-miR-668-3p
